# regulation of centrosome duplication

Organism: Dictyostelium discoideum
Source: Gene Ontology annotations
Aspect: biological process
Evidence codes: IMP mutant phenotype

Any process that modulates the frequency, rate or extent of centrosome duplication. Centrosome duplication is the replication of a centrosome, a structure comprised of a pair of centrioles and peri-centriolar material from which a microtubule spindle apparatus is organized.

Genes annotated directly (3):
- cenB (hypothetical protein): acts upstream of or within, IMP PMID:19465563
- DDB_G0290509 (centrosomal protein 55 kDa): acts upstream of or within, IMP PMID:22744750
- DDB_G0292142 (centrosomal protein 39 kDa): involved in, IMP PMID:28104305

Identifier: GO:0010824
Parent terms: is a regulation of centrosome cycle
Regulates: regulates centrosome duplication
